# Philadelphia chromosome-positive acute lymphoblastic leukemia

Organism: Homo sapiens
Source: Enrichr library DisGeNET
Set type: genes associated with a disease
Resource: https://www.disgenet.org

Genes (69):
- ABL1 (ABL proto-oncogene 1, non-receptor tyrosine kinase)
- AKT1 (AKT serine/threonine kinase 1)
- ANPEP (alanyl aminopeptidase, membrane)
- ATN1 (atrophin 1)
- BAX (BCL2 associated X, apoptosis regulator)
- BCL2 (BCL2 apoptosis regulator)
- BCL6 (BCL6 transcription repressor)
- BCR (BCR activator of RhoGEF and GTPase)
- CD19 (CD19 molecule)
- CD33 (CD33 molecule)
- CD34 (CD34 molecule)
- CD38 (CD38 molecule)
- CDK2 (cyclin dependent kinase 2)
- CDK4 (cyclin dependent kinase 4)
- CDK6 (cyclin dependent kinase 6)
- CDKN2A (cyclin dependent kinase inhibitor 2A)
- CEACAM3 (CEA cell adhesion molecule 3)
- CEACAM6 (CEA cell adhesion molecule 6)
- CNTNAP1 (contactin associated protein 1)
- CPQ (carboxypeptidase Q)
- CRLF2 (cytokine receptor like factor 2)
- CSF2 (colony stimulating factor 2)
- DACT1 (dishevelled binding antagonist of beta catenin 1)
- DNMT3A (DNA methyltransferase 3 alpha)
- EPHB4 (EPH receptor B4)
- EVPL (envoplakin)
- FANCB (FA complementation group B)
- FUT4 (fucosyltransferase 4)
- GAPDH (glyceraldehyde-3-phosphate dehydrogenase)
- HERPUD1 (homocysteine inducible ER protein with ubiquitin like domain 1)
- HMOX1 (heme oxygenase 1)
- HSP90AA1 (heat shock protein 90 alpha family class A member 1)
- HSP90AB1 (heat shock protein 90 alpha family class B member 1)
- IFNA1 (interferon alpha 1)
- IFNA13 (interferon alpha 13)
- IKZF1 (IKAROS family zinc finger 1)
- IL2RA (interleukin 2 receptor subunit alpha)
- IL7 (interleukin 7)
- ISG20 (interferon stimulated exonuclease gene 20)
- JAK2 (Janus kinase 2)
- LBR (lamin B receptor)
- LYN (LYN proto-oncogene, Src family tyrosine kinase)
- MIR217 (microRNA 217)
- MME (membrane metalloendopeptidase)
- MPG (N-methylpurine DNA glycosylase)
- MS4A1 (membrane spanning 4-domains A1)
- MTOR (mechanistic target of rapamycin kinase)
- MTTP (microsomal triglyceride transfer protein)
- NFKB1 (nuclear factor kappa B subunit 1)
- NPC1 (NPC intracellular cholesterol transporter 1)
- OPRK1 (opioid receptor kappa 1)
- PGF (placental growth factor)
- PIK3CA (phosphatidylinositol-4,5-bisphosphate 3-kinase catalytic subunit alpha)
- PIK3CB (phosphatidylinositol-4,5-bisphosphate 3-kinase catalytic subunit beta)
- PIK3CD (phosphatidylinositol-4,5-bisphosphate 3-kinase catalytic subunit delta)
- PIK3CG (phosphatidylinositol-4,5-bisphosphate 3-kinase catalytic subunit gamma)
- PRAME (PRAME nuclear receptor transcriptional regulator)
- PTEN (phosphatase and tensin homolog)
- RASA1 (RAS p21 protein activator 1)
- ROS1 (ROS proto-oncogene 1, receptor tyrosine kinase)
- SNAP25 (synaptosome associated protein 25)
- SRC (SRC proto-oncogene, non-receptor tyrosine kinase)
- STAT5A (signal transducer and activator of transcription 5A)
- STAT5B (signal transducer and activator of transcription 5B)
- TNF (tumor necrosis factor)
- TNFSF13B (TNF superfamily member 13b)
- TP53 (tumor protein p53)
- TRBV20OR9-2 (T cell receptor beta variable 20/OR9-2 (non-functional))
- WNT5A (Wnt family member 5A)
